Organism: Mus musculus
Source: Enrichr library MGI Mammalian Phenotype Level 3
Set type: genes associated with a phenotype

Genes (55):
Adamts20, Ap3b1, Arcn1, Atp7a, Bcl2, Bloc1s3, Bloc1s4, Bloc1s5, Bloc1s6, Cdkn2a, Creb3l4, Ece1, Eda, Edn3, Ednrb, Elovl3, Fas, Fig4, Gata3, gdn, Gpr143, Hps1, Hps3, Hps4, Kit,
Kras, Krt14, Krt17, Lef1, Lmna, Lyst, Mc1r, Mitf, Mpzl3, Mreg, Ndp, Notch1, Pmel, Ptpn11, Rab27a, Rab38, Rb1, Rhbdf2, Rxra, S1pr2, SKC30, SKC31, Slc24a5, Slc26a4, Sox10,
Trappc6a, Tyrp1, Vps33a, wn, Zdhhc21

Gene set: MP0002877 abnormal melanocyte morpholog
